Transcription factor: ZSCAN21 (zinc finger and SCAN domain containing 21)
Species: Homo sapiens
Database: ChEA3 tissue library, liver
Content: genes co-expressed with the factor in samples of this tissue

Co-expressed genes (300):
ZNF3, IGKV1D-22, RP11-753C18.8, VGLL2, SNRPGP16, OR5G5P, YES1P1, CYCSP28, COQ6, CRYBB2, TRGV11, PCDHA1, KRTAP10-8, MTCO1P3, CTC-431G16.3, CYP2C59P, RP11-98F19.1, SERTM2, CTD-2323K18.2, RRH, COX6CP7, MSRB1P1, OR7E87P, RP11-476M19.1, SLC16A14P1,
CRYBB3, LRRC52, RPL7P18, RP11-162O14.1, RP11-162O14.2, GS1-304P7.1, TBC1D3G, CYP2C60P, RP11-1100L3.4, RP11-461O14.3, RP11-168J18.6, OR5G3, RP4-771M4.2, ENPP6, OR7E117P, AC132008.1, SEPTIN14P21, CTD-2248H3.1, LRIT3, AC008759.1, RP11-725G5.3, BRI3, DHRS4L2, RP11-261B23.2, RPL39P18,
HCN3, ZNF181, CTB-96E2.2, IGHMBP2, ATPAF1, HMGN2P40, RP11-1084A12.1, RP11-471L13.3, NSG2, AC012493.1, PMPCB, KRTAP5-9, FTH1P19, GTF2IP9, CTD-3162L10.5, DRD1, OR5AO1P, CHMP4BP1, ZSCAN5DP, AC007551.2, DNAJC19P5, CLDN22, CCM2, RP13-177J6.3, AC004854.5,
RP11-147I3.1, H2AZP4, ZKSCAN1, RPL12P40, CRIP1P4, KATNBL1P6, ATF7IP2, TCEA1P3, RP11-60E8.4, CTC-451A6.5, POLR3KP2, OR9A4, CT45A11P, SNRPGP14, TMSB10P2, DEPDC7, RP11-161H23.8, LYSET, RP5-1053E7.3, RPSA2, RP4-604A21.1, RP11-134F2.8, RP11-521C10.1, RP11-383G6.4, FN3K,
AC005077.5, RP11-361M4.1, RP11-578O24.2, SHC2, RPS20P33, RP11-364B14.3, RBPJP6, CYP17A1, CYP2E1, RP11-379B18.1, RP11-151H2.3, CHKA, TRIM55, SKP1P1, SMPX, CYP26A1, AC079781.5, BLCAP, CCL7, PPIL3, AC105402.2, CBX1P1, ZNF18, AGBL2, PLPPR1,
SAT2, RPL12P27, MESP2, KRTAP5-10, CHCHD10, LRRC75B, CTB-51E13.1, TSSK1A, LOC401913, METTL25B, MYH3, FAM133A, GPR62, MAGOH2P, RAPSN, CCDC73, AC068533.7, NEIL1, TGDS, CRISP3, RBM6, MTERF2, PHF1, RSAD1, ELOVL3,
NR2C1, CDK3, SETP9, PPP1R1AP1, SPG21, COG1, RP11-697E2.9, ARFGAP2, CAPZA3, AC078899.4, RP11-330L19.1, AL513523.1, AL513523.2, HEY2, RP11-109N23.6, RP11-133N21.12, DUS1L, DDX31, CAMK2N2, RP11-122L4.2, AZGP1, ZCWPW1, HADHB, RP1-223H12.5, RP1-309K20.6,
RP11-598O8.1, HTR3A, COMMD4, PRPSAP1, SCCPDH, HMGN2P15, AP000687.1, AMACR, RP11-460I13.6, C1QTNF3, CH507-9B2.3, MRPL32, COPS6, RP9, WIPI2, RP11-241F15.1, SFXN1, HIGD1AP9, PLAC8L1, HPS4, MST1L, ADAMTS13, HSPE1P22, AC004076.9, RNF138P1,
CPSF7, CHPT1, ARL4AP2, SLC47A1, TTC17, RP11-734C14.2, OR5B2, CABP2, RP11-129O7.2, IQGAP2, CATSPERE, RP11-861E21.3, NPC1L1, AC005351.1, GPS1, SOCS5P2, RP11-87C12.2, CTD-2015B23.2, SUPV3L1, SPSB3, CTA-221G9.10, AC254995.1, CSPG5, NR1H3, HSPE1P18,
PEX12, SHISA8, RP11-101E5.7, KRTAP5-3, COX10, GS1-124K5.10, XPC, LCN12, ZNF385B, ZNF212, PJVK, RP11-577H5.1, OR4P1P, PEBP1, LETMD1, AC008592.3, RWDD3, FAM185A, UBE2D4, ATOH7, RP11-447H19.4, BPHL, LUC7L3, ORMDL1, IGHV5-78,
COQ10A, USP30, RP11-175G14.2, CTD-3199J23.6, HMG20A, SLC43A1, MT1HL1, TMT1A, TGIF2-RAB5IF, UBQLNL, RP11-368M16.9, TAPT1, DDX56, RP5-882O7.1, ZBED8L, CCDC34, RPS17P8, GUSB, RP11-109L13.5, UCK1, RP1-181J22.1, CDH9, CTC-563A5.4, EIF2B5, RP11-445O16.2,
RP11-740C1.2, HGD, MTNAP1, CDH12P2, RP4-687K1.2, AC073610.5, CXorf65, RP1-241P17.7, SLC25A44, RP11-216M21.4, ODR4, PPIAP3, AMT, MOCS2, TGM3, CH507-9B2.9, GNG5P3, HSBP1L1, KMT5B, GTF2IP14, PTGDR2, NSUN5P2, ULK3, RNF5, TEKT5
